Disease: hypomyelinating leukoencephalopathy
Species: Saccharomyces cerevisiae S288C
Database: Alliance of Genome Resources disease annotations
Description: An autosomal dominant cerebellar ataxia that is characterized by nystagmus, spasticity, and a distinct pattern of MRI abnormalities.
Identifier: DOID:0050987
Parent terms: is a autosomal dominant cerebellar ataxia; is a Leukoencephalopathies
Evidence codes: ISS sequence or structural similarity

Associated genes (1):
- KRS1 (lysine--tRNA ligase KRS1): implicated, ISS based on KARS1 (Hsa) PMID:31192300
